Compounds and their targets, Probes & Drugs
Organism: Homo sapiens

CCR4 antagonist 4: CCR4 (biochemical pActivity 7.78; cellular pActivity 8.0)
GSK-2239633: CCR4 (biochemical pActivity 8.0)
PD187014: CCR4 (cellular pActivity 5.26)
PD182355: CCR4 (cellular pActivity 5.35)
CCR4 antagonist 3: CCR4 (cellular pActivity 5.52)
PD182353: CCR4 (cellular pActivity 5.7)
PD186944: CCR4 (cellular pActivity 5.82)
PD182354: CCR4 (cellular pActivity 6.05)
PD186943: CCR4 (cellular pActivity 6.31)
PD182347: CCR4 (cellular pActivity 6.36)
PD186945: CCR4 (cellular pActivity 6.52)
O4I4: CCR4 (cellular pActivity 6.58)
PD187013: CCR4 (cellular pActivity 6.66)
PD182240: CCR4 (cellular pActivity 6.77)
PD182349: CCR4 (cellular pActivity 7.1)
PD182350: CCR4 (cellular pActivity 7.1)
CCR4-351: CCR4 (cellular pActivity 7.39)
C-014C: CCR4 (cellular pActivity 7.89)
MRK-1: CCR5 (antagonist)
MLN-3897: CCR5 (antagonist; biochemical pActivity 5.4); CCR1 (antagonist)
BMS-741672: CCR5 (antagonist; biochemical pActivity 6.11; cellular pActivity 6.11); CCR2 (antagonist; biochemical pActivity 8.96; cellular pActivity 9.16)
compound 39 [PMID: 31742400]: CCR5 (antagonist; biochemical pActivity 7.08; cellular pActivity 8.1); CCR2 (antagonist; biochemical pActivity 8.8; cellular pActivity 7.64)
BMS-753426: CCR5 (antagonist; biochemical pActivity 7.08; cellular pActivity 8.96); CCR2 (antagonist; biochemical pActivity 8.57; cellular pActivity 9.1)
CCR5 antagonist 34: CCR5 (antagonist; biochemical pActivity 8.52; cellular pActivity 8.52)
TAK-220: CCR5 (antagonist; biochemical pActivity 8.5; cellular pActivity 9.08)
MARAVIROC: CCR5 (antagonist; biochemical pActivity 8.6; cellular pActivity 8.43)
E913: CCR5 (antagonist; biochemical pActivity 8.7)
ancriviroc: CCR5 (antagonist; biochemical pActivity 8.7; cellular pActivity 8.68)
VICRIVIROC: CCR5 (antagonist; biochemical pActivity 9.1; cellular pActivity 8.72; drug target)
AZD-5672: CCR5 (antagonist; biochemical pActivity 9.59; cellular pActivity 9.14)
WAY-324242-A: CCR5 (biochemical pActivity 4.31)
PD128564: CCR5 (biochemical pActivity 4.6); CCR4 (biochemical pActivity 8.3; cellular pActivity 6.95)
PD177925: CCR5 (biochemical pActivity 5.77; cellular pActivity 5.77)
PD186734: CCR5 (biochemical pActivity 5.96; cellular pActivity 5.96)
JNJ-17166864 CATION: CCR5 (biochemical pActivity 6.0); CCR2 (biochemical pActivity 7.0; cellular pActivity 7.35)
PD181587: CCR5 (biochemical pActivity 6.0; cellular pActivity 6.0)
CP-481,715: CCR5 (biochemical pActivity 7.18); CHRM2 (biochemical pActivity 5.88); CCR1 (antagonist; biochemical pActivity 8.0; cellular pActivity 7.32)
SB 227122: CCR5 (biochemical pActivity 8.8)
MARAVIROC: CCR5 (biochemical pActivity 9.62)
OPHIOBOLIN C: CCR5 (cellular pActivity 4.4)
